Arnold-Chiari Malformation
Homo sapiens, Enrichr library GeDiPNet 2023

Set type: genes associated with a disease
Resource: http://gedipnet.bicnirrh.res.in/

Genes (52):
BAZ1B, CDC45, CHD4, CLIP2, DACT1, DKK1, DNMT3A, ELN, ERF, FANCI, FBN1, FGFR1, FGFR2, FGFR3, FUZ, GNAQ, GTF2I, GTF2IRD1, HMGA2, HRAS, KMT2C, LEMD3, LIMK1, MECP2, MIPEP,
MKS1, NFIA, NONO, NOTCH2, NOTCH3, PAX2, PIK3CA, POLR3A, POR, PORCN, PPP1CB, PTCH1, PTEN, RFC2, RFWD3, SALL1, SC5D, SETBP1, SETD2, SIK3, SKI, SON, TBL1XR1, TBL2, TMEM94,
VANGL1, ZIC1
